# Tfap2a (transcription factor AP-2, alpha) (part 4 of 5)

Organism: Mus musculus
Source: UniBind robust binding sites
Method: ChIP-seq peaks with a well-placed motif match, within 1000 bases of a transcription start site; from most of the collection's experiments

Genes with a site, most supported first, continued:
Thap3, Gm9768, Plekhg5, Dffb, Cep104, Prdm16, Prdm16os, Prkcz, Ccnl2, Ube2j2, Mir200a, Mir200b, Ttll10, Gm13648, Noc2l, Cdk6, Fam133b, Gm43017, Gm23993, Abcb1b, Gm5106, Fam185a, Ccdc146, Psmc2, Dnajc2,
ENSMUSG00000088359, Tomm7, Hycc1, Kcnh2, Smarcd3, 4930584F24Rik, Lmbr1, ENSMUSG00000097561, Ube3c, Cad, Gm9924, Eif2b4, Snx17, Zfp512, ENSMUSG00000106950, Ppp1cb, Pisd, Uvssa, Nkx1-1, Gm43851, Mir7024, Gm43458, Htt, Lrpap1, Acox3,
Afap1, Cfap184, Man2b2, Wfs1, Jakmip1, Gm1043, Stx18, Zbtb49, Lyar, Slc2a9, Wdr1, Gm42555, Slit2, Anapc4, 4932441J04Rik, Arap2, Pgcka1, ENSMUSG00000093029, Klhl5, Apbb2, Slc30a9, Ociad1, Sgcb, Gm43799, ENSMUSG00000087250,
Usp46, Rasl11b, Scfd2, Gm28865, Cracd, ENSMUSG00000103529, ENSMUSG00000072852, Srp72, Igfbp7, Gm42794, Mob1b, Npffr2, Epgn, Rchy1, Thap6, Scarb2, Bmp2k, Antxr2, Gm42759, Fgf5, Gm17092, Lin54, ENSMUSG00000088742, Plac8, ENSMUSG00000087611,
Gm43272, ENSMUSG00000104684, Thoc2l, Tgfbr3, Ccdc18, Tmed5, ENSMUSG00000072769, Tmem271rt, Gm15792, P2rx2, Pus1, Ttc28, ENSMUSG00000099130, Mn1, Gm42161, Sgsm1, Sart3, Gltp, Mir7028, Sppl3, Unc119b, Cabp1, Coq5, ENSMUSG00000086849, Rplp0,
Gcn1, Cit, Suds3, ENSMUSG00000086047, Gm15727, Rfc5, ENSMUSG00000086075, Gm9754, Fbxw8, Spring1, Med13l, Gm43785, Gm43579, Trafd1, Gm42020, Aldh2, Gm42879, Gm42866, ENSMUSG00000104872, Pptc7, Gm43413, Setd1b, Gm43797, Zcchc8, Hcar2,
Denr, Hip1r, Mir7032, Sbno1, ENSMUSG00000099144, Gm37415, Rilpl1, Gm43034, Tmed2, Rflna, Gm42838, ENSMUSG00000104932, Gm43756, Aacs, ENSMUSG00000098350, Gm42495, Sumf2, Chchd2, Kctd7, Auts2, Gtf2i, Gtf2ird1, Gm42882, Vps37d, Pom121,
Ssc4d, Dtx2, Plod3, Znhit1, Ufsp1, Srrt, Trip6, Gm43012, ENSMUSG00000105408, Gpc2, Stag3, Gm43720, Eif3b, Ttyh3, Iqce, Gna12, Sdk1, ENSMUSG00000097559, Gm43378, Spdye4b, Zfp12, Fam220a, Smim10l3, Eif2ak1, Trrap,
Zkscan14, Zkscan5, Rnf6, Rasl11a, Pomp, Gm42791, 5930430L01Rik, Hmgb1, ENSMUSG00000097321, Met, St7, ENSMUSG00000098525, ENSMUSG00000098567, ENSMUSG00000098874, Lsm8, ENSMUSG00000106874, Tspan12, Gm30270, Cadps2, Impdh1, Ccdc136, ENSMUSG00000092956, Strip2, ENSMUSG00000086542, 2210408F21Rik,
Gm1401, Exoc4, Akr1b10, Wdr91, Mtpn, Zc3hav1l, Zc3hav1, Ubn2, Klrg2, Gm43479, Mkrn1, Gm10244, Ephb6, Gm44284, Tcaf1, Tpk1, Gimap8, ENSMUSG00000108236, Nfe2l3, ENSMUSG00000108145, Gm15050, Fkbp14, Plekha8, Nod1, Inmt,
Herc6, Pyurf, Lancl2, Tigd2, Gprin3, Ccser1, ENSMUSG00000097924, Gm25260, Serbp1, Gm42889, Gm44427, Rmnd5a, Chmp3, ENSMUSG00000107406, Kdm3a, Reep1, Sftpb, 0610030E20Rik, Tcf7l1, Mrpl53, ENSMUSG00000087578, Wbp1, Slc4a5, B230319C09Rik, Gm44127,
Rab11fip5, Fbxo41, Add2, Pcbp1, 1600020E01Rik, Mxd1, Sec61a1, Gm44430, Plxna1, Txnrd3, BC048671, Chst13, Cfap100, Slc41a3, Iqsec1, Prickle2, Suclg2, Tmf1, Uba3, Gm20696, Eif4e3, Prok2, Srgap3, Gm44081, Il17rc,
Brk1, Tatdn2, Gm44206, Zfp422, ENSMUSG00000042087, Bms1, Adipor2, Wnt5b, Erc1, Mical3, Necap1, Gm20531, Tpi1, Zfp384, Tnfrsf1a, Cd9, ENSMUSG00000101162, Tulp3, Gm26770, Gm10069, Ybx3, ENSMUSG00000107728, Dusp16, Lockd, Gprc5a,
BC049715, Art4, Rerg, Aebp2, Pyroxd1, Recql, Golt1b, Kcnj8, Ttyh1, 9430041J12Rik, Leng8, D030047H15Rik, Tmem238, Zfp628, Zfp579, Eddm13, Zfp78, Zfp954, Zscan18, ENSMUSG00000109594, Zfp329, Rnf225, Zfp446, Mzf1, Bsph2,
Napa, Dhx34, Sae1, Zc3h4, Gm24708, Sympk, Foxa3, Dmwd, Qpctl, Snrpd2, Fosb, Mark4, Zfp296, Lncob1, Nectin2, Gm16184, Zfp112, Kcnn4, Smg9, ENSMUSG00000108360, Zfp574, Pafah1b3, Megf8, ENSMUSG00000108503, Cyp2t4,
Prx, ENSMUSG00000087371, Map3k10, Zfp607a, Dyrk1b, Eid2b, Supt5, Nccrp1, Pak4, Mrps12, Sars2, Sirt2, Nfkbib, Map4k1, Eif3k, Fam98c, ENSMUSG00000099098, Yif1b, Zfp383, Capns1, Kmt2b, Mir3569, Upk1a, Cox6b1, Tmem147,
Tmem147os, ENSMUSG00000097750, Lsr, Fam187b, Fxyd3, Wtip, Gpi1, Chst8, ENSMUSG00000108575, Lrp3, Gm38285, Gm30684, Zfp619, Zfp719, ENSMUSG00000062073, 1700008O03Rik, Mybpc2, Mir7053, Scaf1, Fcgrt, Slc6a16, Kcna7, Ruvbl2, Ftl1, ENSMUSG00000110350,
Ntn5, Sphk2, Rpl18, Lmtk3, Grin2d, Tsg101, Slc6a5, Svip, Tubgcp5, Herc2, Gm34121, Chsy1, Gm10974, Asb7, Lins1, Ttc23, Gm44692, Gm44686, Mrps11, Mrpl46, Det1, ENSMUSG00000108791, Isg20, Gm44815, Rhcg,
Mesp2, Cib1, Gdpgp1, Blm, Iqgap1, Zscan2, Gm44967, BC048679, Ramac, Gm45867, Mex3b, ENSMUSG00000109383, A530021J07Rik, Abhd17c, Tmem126a, Gm44907, Rab30, ENSMUSG00000074024, Nars2, C230038L03Rik, Usp35, Kctd21, Aqp11, ENSMUSG00000097749, Emsy,
Wnt11, Gm33882, Ucp2, Relt, Fchsd2, Atg16l2, Folr1, Art5, Apbb1, Cyb5r2, Stk33, 1700095J03Rik, Nrip3, Ctr9, Mical2, Psma1, Nucb2, Coq7, Tmc5, Knop1, Iqck, Anks4b, Mosmo, ENSMUSG00000097343, Polr3e,
Slc68a2, Cdr2, Igsf6, Scnn1b, Lcmt1, Sbk1, Sh2b1, Mir7059, Apobr, Bola2, Slx1b, Gm57854, Kctd13, Cdipt, Cdiptos, Maz, AI467606, Cd2bp2, Mylpf, Tbc1d10b, Dctpp1, Prr14, Srcap, 1700008J07Rik, Prss53,
Rusf1, ENSMUSG00000093125, Inpp5f, Mcmbp, Nsmce4a, Htra1, Cuzd1, Hmx3, Fam53b, Eef1akmt2, Edrf1, Ptpre, ENSMUSG00000064575, Lrrc27, Stk32c, Gm45328, Kndc1, Zfp511, Echs1, Cdhr5, Rplp2, Kcnq1, Gm28821, Nadsyn1, Shank2,
ENSMUSG00000073778, Ano1, Gm44930, Insr, Zfp358, Mcoln1, Fcor, Gm39121, ENSMUSG00000087876, Efnb2, ENSMUSG00000040467, Abhd13, Lig4, Gm44784, Gm44956, ENSMUSG00000110245, Atp11a, Cul4a, Pcid2, Grtp1, ENSMUSG00000099338, Tfdp1, Champ1, Tdrp, Cln8,
Arhgef10, Gm37844, Mcph1, Defb13, Vps36, Smim19, Slc20a2, Ank1, Gm15816, Ido1, Tacc1, Gm24992, Hgsnat, 2310008N11Rik, Eif4ebp1, Unc5d, Nrg1, Rbpms, Ppp1r3b, Cldn23, 5430403N17Rik, Lonrf1, Zdhhc2, Vps37a, Cnot7,
Sorbs2, Ccdc110, Lrp2bp, Ankrd37, Cfap97, Acsl1, Gm16675, ENSMUSG00000086190, Wwc2, Spcs3, Gm45650, Clcn3, ENSMUSG00000045746, Palld, Cpe, Msmo1, Tmem192, Gm45242, Psd3, Ints10, Atp6v1b2, Slc18a1, Zfp869, Zfp866, Gm20422,
Tmem161a, Upf1, Crlf1, Fkbp8, Kxd1, Rab3a, ENSMUSG00000100691, Mir7240, Arrdc2, Slc5a5, Rpl18a, ENSMUSG00000077563, Mir7067, Ano8, Fcho1, Calr3, 1700030K09Rik, Hmgxb4, Nr3c2, Smarca5, Tbc1d9, ENSMUSG00000074228, Tecr, Ddx39a, Asf1b,
Gm10644, Brme1, Cc2d1a, Nanos3, Mir27a, Mir24-2, Mir23a, Gm26532, Mir3074-2, Nfix, ENSMUSG00000003812, Zfp791, Gpt2, Neto2, Mir8109, Nkd1, Gm45496, Gm45643, Rbl2, Rpgrip1l, Fto, Irx6, Gnao1, Bbs2, Arl2bp,
Kifc3, ENSMUSG00000110661, Pdp2, Gfod2, Tsnaxip1, Ranbp10, Pskh1, Utp4, Chtf8, Derpc, Vps4a, Gm16208, Cog8, Nip7, Tmed6, Zfhx3, Zfp821, Il34, ENSMUSG00000085068, St3gal2, Pdpr, Fa2h, Ldhd, Cfdp1, Tmem170,
Wwox, Gan, Sdr42e1, Hsbp1, Necab2, Gm45747, Crispld2, Gm15684, 6430548M08Rik, ENSMUSG00000080549, Klhdc4, ENSMUSG00000098109, Slc7a5, ENSMUSG00000074052, Zfp469, Rnf166, Ctu2, ENSMUSG00000110658, Cbfa2t3, A530010L16Rik, Sult5a1, Cdk10, Mc1r, 4732419C18Rik, Ccsap,
Galnt2, Disc1, 4930567H12Rik, Pcnx2, A730098A19Rik, Map3k21, Gm26759, Gm26397, Tomm20, Nrp1, Mir1903, Cep126, ENSMUSG00000111508, Smco4, Deup1, Zfp317, Gm24067, Gm23008, Icam4, S1pr5, Gm48303, Ldlr, Kank2, Ecsit, Pigyl,
Bbs9, E130101E03Rik, Eepd1, Gm48796, Gm15606, Zbtb44, ENSMUSG00000111673, ENSMUSG00000097701, Tirap, Srpra, Foxred1, Cdon, Ddx25, Pus3, Pate3, Stt3a, Gm26787, ENSMUSG00000077483, Ccdc15, Siae, Gm48114, ENSMUSG00000064791, Tbcel, Tlcd5, Drc12,
Nlrx1, Gm48604, ENSMUSG00000105072, Vps11, Cenatac, Gm47204, Ddx6, Mir7087, A830035O19Rik, Sik3, Zw10, ENSMUSG00000105991, Pts, Gm47077, 2310030G06Rik, Layn, Hoatz, Gm47957, Gm47981, Npat, Atm, Gm47887, Ube2q2, Scaper, Gm7435,
Hmg20a, Neil1, Csk, Sema7a, Gm16131, Pkm, Gm15507, Gm22099, B930092H01Rik, ENSMUSG00000111033, Coro2b, Aagab, Iqch, Gm36033, ENSMUSG00000095738, Plekho2, Zfp609, Rab8b, Rps27l, Polr2m, Cgnl1, Zfp280d, Gm27253, Rfx7, Nedd4,
Gm44503, Dnaaf4, Rab27a, Myo5a, Gnb5, ENSMUSG00000111348, Gclc, Sh3bgrl2, Bckdhb, Gm36278, Gm26146, Ibtk, ENSMUSG00000103715, ENSMUSG00000056031, ENSMUSG00000103710, Nt5e, Rasgrf1, Ctsh, Tbc1d2b, Plscr1, Mir6386, Trpc1, Lrrc78, ENSMUSG00000085541, Spsb4,
Clstn2, Nmnat3, Cep70, Gm38327, Esyt3, Dbr1, Pccb, Amotl2, Gm28305, Gm37200, Ackr4, Gm47000, Acp3, Gm28548, Aste1, Nek11, Dusp7, Grm2, Tex264, Dcaf1, Cish, Gm17040, ENSMUSG00000102300, Tusc2, ENSMUSG00000102324,
Slc38a3, Mon1a, Usp4, Usp19, Mir425, Nckipsd, Uqcrc1, Spink8, Ptpn23, Trank1, Dclk3, Fbxl2, Crtap, Cmtm7, Tgfbr2, Cmc1, Gm17399, Itga9, Ctdspl, Gm2415, Vill, Plcd1, Gm47320, Gorasp1, Ttc21a,
Gm49427, ENSMUSG00000111498, Ctnnb1, Vipr1, Lyzl4, Sec22c, Higd1a, ENSMUSG00000111079, Pomgnt2, ENSMUSG00000111873, ENSMUSG00000097322, Zfp660, Lztfl1, Shroom4, Prickle3, Magix, Tfe3, Kcnd1, Gm6787, B630019K06Rik, Lancl3, Gpr82, Mir5617, Wdr44, Lonrf3,
Zbtb33, Elf4, Smim10l2a, Gm2155, Gm4988, Gm8215, Mamld1, Prrg3, Atp2b3, Plxna3, Slc10a3, Ikbkg, G6pdx, Dxz4, ENSMUSG00000081061, Tbl1x, Gm14748, Prkx, Gm26174, Gk, Maged1, Pgr15l, Stard8, Eda, Foxo4,
Nono, Itgb1bp2, Pin4, Gm22430, Pgk1, Chmp1b2, Apool, Zfp711, Cstf2, Zmat1, Morf4l2, Pwwp3b, Prps1, Nxt2, Gm25915, Ammecr1, Spin2c, Mbtps2, Eif1ax, Nhs, Txlng, Ap1s2, Tmsb4x, Gm26368, Arhgap6,
Mid1, Gm37144, Gm37225, Tcf24, ENSMUSG00000104025, Gm38223, Eya1, Terf1, 4930444P10Rik, Gdap1, Tfap2b, ENSMUSG00000100538, Paqr8, 6720483E21Rik, Mir30a, Lmbrd1, Gm24901, Rab23, Bend6, Imp4, Vma22, Ptpn18, Gm37335, Mir6897, Lman2l,
Cnnm4, Ankrd23, Gm42417, Tmem131, Unc50, Coa5, Mgat4a, Lipt1, Gm5099, Aff3, Lonrf2, Npas2, Rpl31, ENSMUSG00000091937, Il1r2, Gm16894, ENSMUSG00000102676, ENSMUSG00000103106, Ecrg4, Bivm, Gulp1, Gm29453, Myo1b, Gm8420, Nab1,
1700019A02Rik, Mars2, Boll, ENSMUSG00000087022, Ppil3, Nif3l1, Ndufb3, Hycc2, Casp8, Tmem237, ENSMUSG00000097573, Cdk15, Gm37737, ENSMUSG00000101188, ENSMUSG00000100811, Mettl21a, Gm28982, ENSMUSG00000102140, Gm29114, Gm28580, Tmem169, Pecr, Xrcc5, Smarcal1, Tns1,
ENSMUSG00000093155, Cyp27a1, Wnt10a, Slc23a3, Zfand2b, Glb1l, Stk16, Slc4a3, ENSMUSG00000099996, Mir6352, Farsb, Mogat1, ENSMUSG00000090486, Acsl3, Utp14b, Col4a4, Col4a3, ENSMUSG00000113880, Spata3, Armc9, Nucleolin, ENSMUSG00000073627, Pde6d, Efhd1, Efhd1os,
Gm19582, Ugt1a7c, Gm15374, Ugt1a2, Gm19589, Lrrfip1, Ramp1, Scly, Gpr35, Fam174a, Rnf152, Gm17634, ENSMUSG00000054006, Serpinb8, Gm22438, Dsel, Inhbb, Marco, Slc35f5, Nckap5, Gm38248, Zranb3, R3hdm1, Gm28857, Il20,
Gm37084, Slc45a3, Tmcc2, Rbbp5, 6030442K20Rik, Pik3c2b, ENSMUSG00000103166, Kdm5b, ENSMUSG00000102474, Inava, Camsap2, Zfp281, Platr23, ENSMUSG00000097113, Gm24086, ENSMUSG00000097448, ENSMUSG00000102277, ENSMUSG00000085361, Zbtb41, Gm28792, Lamc2, Npl, Rgs8, Rgs16, Cacna1e,
Ier5, BC034090, Tdrd5, ENSMUSG00000103705, Gm7430, Rabgap1l, Ankrd45, Mettl13, Fmo2, Scyl3, Gm26685, Sft2d2, ENSMUSG00000105249, Ildr2, Fam78b, Lrrc52, Rgs5, Uhmk1, 4930500M09Rik, Fcgr4, ENSMUSG00000099119, Pfdn2, Nit1, Ncstn, Copa,
Pea15a, Kcnj10, Pigm, Igsf9, ENSMUSG00000104351, ENSMUSG00000101746, Kif26b, Gm37033, Gm36933, Parp1, Acbd3, Tmem63a, Wdr26, Cnih3, ENSMUSG00000102276, Capn2, Capn8, Gm37223, Gm38358, Mtarc1, Mtarc2, Iars2, Gm37785, Eprs1, ENSMUSG00000097261,
Gm52958, Rrp15, ENSMUSG00000097784, Spata17, Gpatch2, Ptpn14, Prox1, Gm28172, Vash2, Tatdn3, Nsl1, Atf3, Pacc1, ENSMUSG00000102915, Hhat, A730013G03Rik, Cd46, Gm37887, Akap12, Gm24726, ENSMUSG00000111165, Gm48755, Adgb, Rab32, Gm5177,
Plagl1, ENSMUSG00000098635, Gm24343, Gm48844, Gm47760, Cited2, Pde7b, Ahi1, Gm48189, Raet1e, H60b, Gm10825, Gm40614, Arhgap18, Gm48215, Cenpw, Hey2, Calhm6, Tspyl4, ENSMUSG00000046463, Marcks, Lama4, Mfsd4b2, Mfsd4b3-ps, Rpf2,
Ddo, Mettl24, Fig4, Ak9, Mical1, Ostm1, ENSMUSG00000111368, Ascc3, Gopc, Gm47580, Cep85l, Gm47641, Gm20597, Man1a, Gm16998, Tbc1d32, Serinc1, Ccdc138, Spock2, Chst3, Vsir, ENSMUSG00000112592, Adamts14, Gm48077, Nodal,
D830039M14Rik, Sar1a, ENSMUSG00000112581, Tysnd1, Fam241b, Hk1, Hk1os, Kifbp, ENSMUSG00000105203, Ddx50, Stox1, Dna2, Pbld1, Dnajc12, Ctnna3, 1110002J07Rik, Gm26576, Nrbf2, Gm29774, Arid5b, Cabcoco1, Gm48023, Bicc1, Bcr, Lrrc75b,
Ggt5, Susd2, Gstt1, Tspear, Lrrc3, ENSMUSG00000112662, Gatd3a, Gm47976, ENSMUSG00000112641, Mir6907, Rrp1, Cstb, Pdxk, Hcn2, Polrmt, Mir6910, Arid3a, Tmem259, ENSMUSG00000095615, Midn, Dazap1, ENSMUSG00000084658, Mex3d, Sf3a2, Plekhj1,
Pias4, Nmrk2, ENSMUSG00000090230, Mfsd12, Smim44, Mir1191b, Uqcc6, Gm47561, Chst11, ENSMUSG00000089451, Abtb3, Timp3, 1810014B01Rik, ENSMUSG00000054027, Ascl1, Gnptab, Arl1, Gm4925, Utp20, Slc25a3, Mir1931, Elk3, Hal, Ntn4, Gm15963,
Metap2, Ndufa12, Gm48657, ENSMUSG00000089146, Gm48880, Gm48882, Cradd, Mrpl42, Mir3058, ENSMUSG00000112289, Gm47708, Gm33543, Gm24433, Gm34574, Gm34921, Cep290, Tmtc3, Gm17028, Slc6a15, Gm24745, Gm38117, Pawr, E2f7, Bbs10, Gm25117,
Gm47864, ENSMUSG00000112430, Gm19005, Glipr1l1, Gm48403, Cct2, Yeats4, Gm48772, Cpsf6, ENSMUSG00000112470, Dyrk2, Gm47009, ENSMUSG00000112871, Gm48591, ENSMUSG00000111926, Mir8104, ENSMUSG00000112417, Gm36208, Slc16a7, Gm45604, Gm47972, Avil, B4galnt1, Arhgef25, F420014N23Rik,
Ddit3, ENSMUSG00000092384, LOC139637967, Rdh1, Rdh16f1, Rbms2, Timeless, Smarcc2, Mir8105, Zc3h10, Ikzf4, Ormdl2, Sarnp, Bloc1s1, Gm9560, Inpp5j, Selenom, Smtn, Dusp18, Tcn2, Gal3st1, Castor1, Gm11032, Ascc2, Nf2,
Ap1b1, Emid1, Kremen1, Gm22471, Mrps24, Ykt6, Mir7651, H2az2, Gm22123, Ramp3, Hus1, Upp1, Vstm2a, Meis1, Vps54, Wdpcp, Mdh1, Ehbp1, B3gnt2, ENSMUSG00000092626, Cct4, Fam161a, Dema1, Papolg, ENSMUSG00000084769,
Mtif2, Gm8098, Bod1, Nprl3, Gm12111, ENSMUSG00000073052, C1qtnf2, Sox30, Adam19, Mir7239, Cyfip2, Itk, Or2y10, Mir6919, Mir804, Rufy1, Adamts2, ENSMUSG00000085564, Zfp354c, Zfp2, Zfp354b, Msantd5, Platr20, Phykpl, Jade2,
ENSMUSG00000086395, Tcf7, 9530068E07Rik, Gm12212, Septin8, P4ha2, Rapgef6, Gpx3, Tnip1, Sparc, Gm12243, ENSMUSG00000086933, Sh3bp5l, Top3a, Smcr8, Map2k3, Map2k3os, Gm45605, Gm26964, ENSMUSG00000085748, Trpv2, ENSMUSG00000086677, Elac2, Tmem220, Mir6923,
Ccdc42, Ndel1, Odf4, Arhgef15, 9130213A22Rik, Alox12b, Rnf227, Tmem88, Atp1b2, Polr2a, Tmem256, Plscr3, Mir6924, 2810408A11Rik, Neurl4, Ctdnep1, Elp5, ENSMUSG00000105100, Gabarap, Phf23, Pld2, ENSMUSG00000072768, Camta2, Rabep1, 9230020A06Rik,
Gm12325, Wscd1, Pitpnm3, Med31, Xaf1, Ggt6, Mybbp1a, Tax1bp3, Emc6, Ccdc92b, ENSMUSG00000093164, Cluh, Pafah1b1, Tsr1, Dph1, Rpa1, Smyd4, Serpinf1, Mir22hg, Rilp, Inpp5k, Rph3al, Vps53, Dbil5, Gemin4,
Nxn, Timm22, Gosr1, Git1, Trp53i13, Abhd15, ENSMUSG00000081451, ENSMUSG00000077442, Nufip2, Pipox, Sez6, Flot2, Aldoc, Gm11195, Slc46a1, Nlk, Ccnq, Lyrm9, Rab11fip4os2, Suz12, Crlf3, Rnf135, Rhbdl3, Psmd11, Myo1d,
Slfn9, Slfn3, Pex12, E230016K23Rik, ENSMUSG00000085235, Ddx52, Lhx1, Lhx1os, Ca4, Bcas3os1, Gdpd1, Gm11479, Trim37, Gm11491, ENSMUSG00000099291, ENSMUSG00000104856, Srsf1, Gm11508, ENSMUSG00000018378, Mrps23, Hlf, Nme2, Mycbpap, Rsad1, Gm11545,
Ppp1r9b, Samd14, ENSMUSG00000085992, Slc35b1, Gm29477, Igf2bp1, Gm29202, Gm37179, ENSMUSG00000078706, Hoxb6, Hoxb4, Cdk5rap3, D030028A08Rik, ENSMUSG00000081860, Osbpl7, Gm11574, Mir8103, Mllt6, Cacnb1, Gm11629, Rpl19, Med1, Ppp1r1b, Grb7, Zpbp2,
ENSMUSG00000085955, Csf3, Nr1d1, Msl1, Rapgefl1, Igfbp4, Krt10, Gm11940, Jup, Klhl10, Cavin1, Coasy, Becn1, Vat1, Brca1, ENSMUSG00000065944, Arl4d, Tmub2, Fam171a2, Adam11, Hexim2, Fmnl1, ENSMUSG00000092371, ENSMUSG00000085733, Nsf,
Myl4, Mettl2, Cyb561, Gm9910, Taco1, ENSMUSG00000085255, Pecam1, Nol11, Gm11714, ENSMUSG00000087184, Kcnj16, Mtnap1, Cdc42ep4, Dnai2, Slc16a5, ENSMUSG00000085651, Nt5c, Mrpl38, Galr2, Ubald2, Snord1a, Snord1b, Mxra7, ENSMUSG00000098792, Snhg20,
ENSMUSG00000088529, Mir6516, Gm11745, Gm16045, Tmc8, Birc5, Socs3, Usp36, Cbx8, Card14, Mir1932, Gm11762, Rptor, Gm11761, Mir338, Mir3065, Gm47846, 0610009L18Rik, Actg1, Fscn2, Tspan10, Oxld1, Ccdc137, Mrpl12, Gcgr,
ENSMUSG00000084983, Npb, Myadml2, Myadml2os, Cenpx, Lrrc45, Dcxr, Sectm1b, Sectm1a, Tex19.1, Foxk2, Rab40b, Mir7236, Qtgal, Rab10os, Efr3b, Dnajc27, Fam228a, Wdcp, Mfsd2b, ENSMUSG00000112404, Apob, ENSMUSG00000111889, Gm47391, Matn3,
ENSMUSG00000103287, Cyria, ENSMUSG00000097627, Mycn, Gm48606, Kcnf1, Pdia6, ENSMUSG00000113246, Cpsf3, ENSMUSG00000062352, Cys1, Gm17746, Rps7, Adi1, Gm48905, Sntg2, Alkal2, Lamb1, Dld, Slc26a4, Dus4l, Cog5, Sypl1, 4933406C10Rik, Gm16267,
Polr1f, Hdac9, ENSMUSG00000105488, Gm48264, Sostdc1, Scin, Gm48181, Nova1, ENSMUSG00000064663, Akap6, Npas3, Egln3, ENSMUSG00000096349, Gm20403, Gemin2, Gm24066, Fancm, Gm47870, Dnaaf2, Nemf, L2hgdh, Dmac2l, Cdkl1, ENSMUSG00000020992, ENSMUSG00000089153,
Gm48747, Trim9, ENSMUSG00000112945, 4930404H11Rik, Jkamp, L3hypdh, Lrrc9, Six4, Gm33929, Hif1a, Snapc1, Mthfd1, Gm47525, Plekhg3, Fntb, Gm24775, ENSMUSG00000098601, ENSMUSG00000111933, ENSMUSG00000112606, Srsf5, ENSMUSG00000112880, Rgs6, Dpf3, Acot6, Dnal1,
Gm47447, Ptgr2, Aldh6a1, Lin52, Dlst, Eif2b2, Acyp1, Zc2hc1c, Nek9, Tmed10, Gm47819, Fos, Gpatch2l, Esrrb, Ism2, Gm37980, Dio2, Gm26512, Tshr, Cep128, ENSMUSG00000086689, Sel1l, Kcnk10, Gm47370, Ttc8,
3300002A11Rik, Efcab11, Tdp1, Rps6ka5, Ccdc88c, Ppp4r3a, D130020L05Rik, Atxn3, Cpsf2, Ndufb1, Slc24a4, Gm37019, Gm47042, Otub2, Gm18501, Mir3069, D430019H16Rik, Ak7, Gm16087, Wars1, Wdr25, Mir412, Mir541, ENSMUSG00000093089, Mir409,
Mok, 4921507G05Rik, Coa8, Bag5, Kif26a, A530016L24Rik, Tedc1, Zfp386, Esyt2, Gm48079, Ncapg2, D430020J02Rik, Ptprn2, Dnah11, Itgb8, Macc1, Asb13, ENSMUSG00000053499, Gm35413, Idi1, Gm48574, ENSMUSG00000114138, Chrm3, Edaradd, ENSMUSG00000088112,
ENSMUSG00000088470, Lyst, Gli3, ENSMUSG00000097806, Rala, ENSMUSG00000113528, Aoah, Zscan26, Nkapl, Zkscan4, ENSMUSG00000082396, Zkscan8, H4c12, H1f5, Abt1, H4c1, H3c1, Gm11343, ENSMUSG00000085603, D130043K22Rik, Mrs2, Dcdc2a, Agtr1a, Serpinb9b, Serpinb9c,
Tubb2a, Gm47076, Gm47120, Prpf4b, ENSMUSG00000113170, ENSMUSG00000100760, ENSMUSG00000100022, Eef1e1, Ofcc1, Gm47067, Nol7, Cd83, ENSMUSG00000113492, Gm47455, Gmpr, 5033430I15Rik, Atxn1, Stmnd1, Rbm24, Cap2, ENSMUSG00000114752, ENSMUSG00000089131, Rnf144b, 4930471G24Rik, A330033J07Rik,
Zfp169, ENSMUSG00000053181, Phf2, ENSMUSG00000086889, LOC139441153, S1pr3, Gadd45g, Syk, Nfil3, Ror2, ENSMUSG00000025867, 4833439L19Rik, Cltb, Faf2, Unc5a, Zfp346, Fgfr4, Lman2, Caml, Idnk, Gm48295, Ubqln1, ENSMUSG00000077428, Gm48488, Platr25,
ENSMUSG00000096098, Gm47586, Gm47585, Gm16132, Slc35d2, Gm46424, Prxl2c, Zfp712, ENSMUSG00000114516, Rsl1, Zfp456, Gm28041, Zfp874b, Zfp748, 9430065F17Rik, Fastkd3, Mtrr, Adcy2, ENSMUSG00000113121, Srd5a1, Nsun2, Gm47656, Eprn, Clptm1l, Tert,
Gm47469, Mctp1, Arb2a, Gm17750, Rasgrf2, Zfyve16, Serinc5, Gm15907, Gm48287, Gm32351, Zbed3, Aggf1, S100z, Polk, Cert1, Gm48133, Gm48609, ENSMUSG00000092116, Tmem171, ENSMUSG00000097828, Map1b, Gtf2h2, Mast4, Dimt1, Kif2a,
3830408C21Rik, Depdc1b, ENSMUSG00000090358, ENSMUSG00000098836, ENSMUSG00000099323, ENSMUSG00000085204, Mcidas, Ndufs4, Gm48026, Tmem267, 3110070M22Rik, Nim1k, ENSMUSG00000114369, Zbtb35, ENSMUSG00000072723, Gm26661, Acox2, ENSMUSG00000114532, Fhit, ENSMUSG00000089785, Gm48163, Ecd, Fam149b, Sec24c, Zswim8,
Samd8, Comtd1, A430057M04Rik, Zfp503, C130012C08Rik, Ppif, Crb1-ps, Dennd6a, Hesx1, ENSMUSG00000097002, ENSMUSG00000088682, Gm35281, Glt8d1, Spcs1, Pbrm1, Gnl3, Nt5dc2, Sh3bp5, Dph3, Oxnad1, Drgx, 3425401B19Rik, Gm28651, Antxrl, Gm49202,
Gm49024, Gm49032, Cdhr1, Ghitm, ENSMUSG00000096383, ENSMUSG00000115209, 4930527F14Rik, Gm41144, Bmp4, Gmfb, Cgrrf1, ENSMUSG00000061510, Gm49134, Mapk1ip1l, ENSMUSG00000114977, Gm6498, Ttc5, Osgep, Apex1, Zfp219, Gm49086, Oxa1l, Mrpl52, Lrp10, ENSMUSG00000115767,
Cdh24, Gm17606, Cebpe, Efs, ENSMUSG00000100162, Dhrs4, Mdp1, Gm8963, Atp12a, Parp4, Cpap, Ift88, Ska3, Mrpl57, Nup58, Kpna3, ENSMUSG00000102151, Defb30, Neil2, Mtmr9, Xkr6, ENSMUSG00000087652, Sox7, ENSMUSG00000114686, Gm48299,
Clu, Gm5464, ENSMUSG00000098365, Ebf2, Tnfrsf10b, ENSMUSG00000114446, Ccar2, Slc39a14, Dmtn, Rb1, Gm9212, Serp2, Gm30246, Enox1, Mir1971, Akap11, Rgcc, Gm9748, Gm25130, ENSMUSG00000115366, ENSMUSG00000115821, 4930432J09Rik, Rbm26, 9330188P03Rik, Spry2,
Sox21, Sox21os1, Gm22379, Gm49179, Mbnl2, Gdnf, Wdr70, Slc1a3, Capsl, Rai14, 4930556M19Rik, Slc45a2, Tars1, ENSMUSG00000051237, Gm48996, Mir7212, Ank, Otulin, ENSMUSG00000115161, Gm19883, Cmbl, ENSMUSG00000107924, Sdc2, Kcns2, Osr2,
Fbxo43, ENSMUSG00000115811, ENSMUSG00000115715, Gm34150, Gm16137, Gm24833, Rrm2b, ENSMUSG00000115249, Gm22353, Gm24789, Gm49786, Eif3h, Med30, Ext1, Gm23200, ENSMUSG00000115761, Gm18152, Gm26684, Taf2, Gm49257, Tbc1d31, Fam91a1, Gm37947, Myc, ENSMUSG00000115676,
Gm17140, Ccn4, 1700012I11Rik, Khdrbs3, Gm16308, Peg13, ENSMUSG00000099958, Gpr20, Ptp4a3, Psca, Gm17189, Ly6e, ENSMUSG00000100287, ENSMUSG00000116365, Zfp41, Gm15945, Ccdc166, Mir6953, ENSMUSG00000115946, 1700109K24Rik, Gm22107, Lgals2, Nol12, Triobp, Ankrd54,
Sox10, Gm10863, Pick1, Gm49486, Baiap2l2, Maff, Csnk1e, Kcnj4, Cby1, Fam227a, Tomm22, Dnal4, Nptxr, Mief1, Gm49512, Adsl, L3mbtl2, Rangap1, Mir33, ENSMUSG00000075511, ENSMUSG00000116041, Gm49513, Arhgap8, Gm20556, Mirlet7b,
Pkdrej, Trmu, Gm49548, Celsr1, Cerk, Panx2, Mapk12, Ppp6r2, Sbf1, Cimap1b, Cpt1b, Arsa, Kif21a, Slc2a13, Gm17546, Gm49172, Rpap3, Endou, Rapgef3os1, ENSMUSG00000087397, Vdr, Adcy6, Cacnb3, Ddx23, Ddn,
ENSMUSG00000097414, Kmt2d, Prph, ENSMUSG00000095635, Aqp2, Asic1, ENSMUSG00000090500, Lima1, Gm49494, Gm49495, Larp4, ENSMUSG00000100084, Galnt6, Tmdd1, Fignl2, Gm35853, Krt79, Gm49480, Prr13, Gm4544, Hoxc10, Hoxc5, Mir615, Nfe2, Nlrc3,
Dnase1, ENSMUSG00000084790, 4930562C15Rik, Nudt16l1, Gm16861, Anks3, Dnaaf8, Rogdi, Ppl, Mettl22, Abat, Tekt5, Txndc11, ENSMUSG00000076258, Gm6305, Mir193b, Mir484, Nde1, Gm49528, Mzt2, Top3b, Mapk1, Mir130b, Rimbp3, Tmem191,
Aifm3, Prodh, Hira, Mrpl40, Yeats2, ENSMUSG00000088049, Dvl3, Fam131a, Tmem41a, Mir8095, Dgkg, ENSMUSG00000116996, Bcl6, Gm37419, Il1rap, Gm26834, 4632428C04Rik, ENSMUSG00000101888, Ubxn7, Osbpl11, Kalrn, Ccdc14, Sec22a, Pdia5, Csta1,
ENSMUSG00000095851, ENSMUSG00000084602, Pla1a, Adprh, ENSMUSG00000097576, Timmdc1, Poglut1, Zdhhc23, Gramd1c, Gtpbp8, BC016579, Phldb2, Gm15640, Cblb, Adgrg7, Gm49579, Dcbld2, ENSMUSG00000086827, Cpox, Cldnd1, Vgll3, Cadm2, Lipi, ENSMUSG00000102562, App,
Cldn17, Urb1, A930006K02Rik, Gm49626, Gm49625, Cryzl1, Kcne1, ENSMUSG00000116964, Gm49722, ENSMUSG00000097139, 1810053B23Rik, ENSMUSG00000116846, Setd4, Cbr1, ENSMUSG00000097768, Gm49617, Sim2, Vps26c, Dyrk1a, Sh3bgr, Igsf5, Gm49948, Mx1, Tmprss2, Ripk4,
B230307C23Rik, ENSMUSG00000097874, Tiam2, Dynlt1a, Dynlt1f, Ezr, Mir692-1, ENSMUSG00000099735, Rnaset2b, Gm49721, Pde10a, 1700010I14Rik, 6530411M01Rik, 4930452A19Rik, Gm49809, Gm24794, Slc22a3, ENSMUSG00000101639, Thbs2, Phf10, ENSMUSG00000116655, ENSMUSG00000116851, Rgmb, Zfp54, Zfp51,
Gm49691, Zfp943, Zfp942, Hcfc1r1, Flywch1, Gm16275, Gm15947, ENSMUSG00000117488, Mir5134, Traf7, Snord60, Rab26os, Rab26, ENSMUSG00000117423, Npw, Rpl3l, Hs3st6, Percc1, Baiap3, Sstr5, Gm50026, Mslnl, Antkmt, Metrn, Gm50367
